B4GALT7 (Homo sapiens): relations recorded in curated interaction databases

B4GALT7 interacts with ADGRE5 (IntAct/BioGRID) [PMID 28514442, 33961781]; ADPGK (BioGRID) [PMID 33961781]; B4GAT1 (IntAct/BioGRID) [PMID 28514442, 33961781]; BTBD8 (IntAct/BioGRID) [PMID 26496610]; C1orf54 (BioGRID) [PMID 33961781]; C3AR1 (IntAct/BioGRID) [PMID 28514442, 33961781]; C5AR1 (BioGRID) [PMID 33961781]; CCL3 (BioGRID) [PMID 33961781]; CDC16 (IntAct/BioGRID) [PMID 26496610]; CHRNA4 (BioGRID) [PMID 33961781]; CHRNB2 (BioGRID) [PMID 33961781]; CRP (IntAct/BioGRID) [PMID 28514442, 33961781]; CYSRT1 (IntAct/BioGRID) [PMID 32296183]; ESR1 (IntAct/BioGRID) [PMID 31527615]; ESR2 (BioGRID) [PMID 29509190]; EZR (IntAct/BioGRID) [PMID 26496610]; FAM20C (BioGRID) [PMID 32149426]; FUT1 (BioGRID) [PMID 33961781]; GAA (IntAct/BioGRID) [PMID 28514442, 33961781]; GBA1 (IntAct/BioGRID) [PMID 26496610]; GINM1 (IntAct/BioGRID) [PMID 26186194, 28514442, 33961781]; GPRC5D (BioGRID) [PMID 33961781]; HFE (BioGRID) [PMID 33961781]; HPN (BioGRID) [PMID 33961781]; HSPA5 (BioGRID) [PMID 33961781].
B4GALT7 interacts with ID1 (IntAct/BioGRID) [PMID 26496610]; KLRC1 (BioGRID) [PMID 33961781]; KRT31 (IntAct/BioGRID) [PMID 32296183]; KRTAP10-3 (BioGRID) [PMID 25416956]; KRTAP10-7 (IntAct/BioGRID) [PMID 25416956]; LDLRAD1 (BioGRID) [PMID 33961781]; MAX (BIND) [PMID 12808131]; MPPE1 (IntAct/BioGRID) [PMID 28514442, 33961781]; MYC (IntAct/BioGRID) [PMID 26496610]; NIPAL1 (BioGRID) [PMID 33961781]; NRG1 (BioGRID) [PMID 33961781]; PCNA (IntAct/BioGRID) [PMID 26496610]; PRC1 (BioGRID) [PMID 31586073]; PTCH1 (IntAct/BioGRID) [PMID 26186194, 28514442, 33961781]; RABGGTB (IntAct/BioGRID) [PMID 25416956, 32296183]; SCGB2A2 (BioGRID) [PMID 33961781]; SCN4A (BioGRID) [PMID 33961781]; SEC62 (BioGRID) [PMID 33961781]; SLC22A4 (BioGRID) [PMID 33961781]; SLC39A7 (BioGRID) [PMID 33961781]; SMIM5 (BioGRID) [PMID 33961781]; ST14 (BioGRID) [PMID 33961781]; ST7 (BioGRID) [PMID 33961781]; SV2A (BioGRID) [PMID 33961781]; TGOLN2 (BioGRID) [PMID 35696571].
B4GALT7 interacts with THOC1 (IntAct/BioGRID) [PMID 26496610]; TMEM106A (BioGRID) [PMID 33961781]; TMEM14B (IntAct/BioGRID) [PMID 32296183]; TMEM192 (BioGRID) [PMID 26186194, 33961781]; TMEM59 (BioGRID) [PMID 33961781]; TMPRSS13 (BioGRID) [PMID 33961781]; TNFSF11 (BioGRID) [PMID 26186194]; TNFSF18 (BioGRID) [PMID 33961781]; TRIM25 (BioGRID) [PMID 29117863]; TSPAN31 (BioGRID) [PMID 33961781]; TTYH1 (BioGRID) [PMID 33961781]; TWNK (IntAct/BioGRID) [PMID 26496610]; UPK1A (IntAct/BioGRID) [PMID 28514442]; VNN2 (BioGRID) [PMID 33961781]; YIPF3 (BioGRID) [PMID 33961781]; YWHAZ (IntAct/BioGRID) [PMID 26496610].